Organism: Arabidopsis thaliana
Source: Gene Ontology annotations
Aspect: cellular component
Evidence codes: IBA biological aspect of ancestor

Genes annotated directly: part of, IBA (4):
AT5G14050 AT4G28200 AT3G21540 PWP2

GO term: Pwp2p-containing subcomplex of 90S preribosome
A protein complex that forms a subcomplex of the 90S preribosome and can interact directly with the 5' External Transcribed Spacer (ETS) of the full length pre-rRNA transcript. In S. cerevisiae, it sediments at 25-30 S and is composed of Pwp2p, Dip2p, Utp21p, Utp13p, Utp18p, and Utp6p.
Identifier: GO:0034388
Synonyms: 25-30 S subcomplex of 90S preribosome; UTP-B complex
Parent terms: is a nuclear protein-containing complex; part of nucleolus; part of 90S preribosome
